Gene list: GOBP_CELL_DIFFERENTIATION_INVOLVED_IN_KIDNEY_DEVELOPMENT
Species: Homo sapiens
Database: MSigDB 2026.2.Hs, GO biological process
Description: cell differentiation involved in kidney development
Exact source: GO:0061005

Members (43):
- CTNNB1 (catenin beta 1)
- PAX8 (paired box 8)
- LIF (LIF interleukin 6 family cytokine)
- PROM1 (prominin 1)
- KLF15 (KLF transcription factor 15)
- NPHS2 (NPHS2 stomatin family member, podocin)
- IQGAP1 (IQ motif containing GTPase activating protein 1)
- NOTCH2 (notch receptor 2)
- GATA3 (GATA binding protein 3)
- STAT1 (signal transducer and activator of transcription 1)
- POU3F3 (POU class 3 homeobox 3)
- WNT4 (Wnt family member 4)
- OSR1 (odd-skipped related transcription factor 1)
- MYO1E (myosin IE)
- SIX2 (SIX homeobox 2)
- PDGFB (platelet derived growth factor subunit B)
- PODXL (podocalyxin like)
- EDNRA (endothelin receptor type A)
- SALL1 (spalt like transcription factor 1)
- PTPRO (protein tyrosine phosphatase receptor type O)
- MMP9 (matrix metallopeptidase 9)
- CD24 (CD24 molecule)
- LHX1 (LIM homeobox 1)
- MEF2C (myocyte enhancer factor 2C)
- ACTA2 (actin alpha 2, smooth muscle)
- CD34 (CD34 molecule)
- HES1 (hes family bHLH transcription factor 1)
- SMO (smoothened, frizzled class receptor)
- TCF21 (transcription factor 21)
- NPHS1 (NPHS1 adhesion molecule, nephrin)
- PRKX (protein kinase cAMP-dependent X-linked catalytic subunit)
- MTSS1 (MTSS I-BAR domain containing 1)
- PAX2 (paired box 2)
- EDN1 (endothelin 1)
- GDNF (glial cell derived neurotrophic factor)
- FOXJ1 (forkhead box J1)
- NOTCH1 (notch receptor 1)
- JAG1 (jagged canonical Notch ligand 1)
- BASP1 (brain abundant membrane attached signal protein 1)
- WT1 (WT1 transcription factor)
- MAGI2 (membrane associated guanylate kinase, WW and PDZ domain containing 2)
- GREM1 (gremlin 1, DAN family BMP antagonist)
- SHH (sonic hedgehog signaling molecule)
